Gene list: SOX3 22085726 ChIP-Seq NPCs Mouse
Species: Mus musculus
Database: Enrichr library ChEA 2022
Study: PMID:22085726
Set type: target genes near binding peaks of a transcription factor in ChIP experiments
Resource: https://maayanlab.cloud/chea3/

Genes (1565):
Grp, Aak1, Abca1, Abca2, Abca4, Abca7, Abcb8, Abcc10, Abcc6, Dcc, Abcc9, Abcd2, Abhd8, Ablim2, Abtb1, Acer2, Ccr10, Acmsd, Acoxl, Acss2, Actg1, Actl7b, Actn3, Actr1b, Actr6, Acvr2b,
Adam12, Adamts10, Adamts12, Adamts15, Adamts4, Adamtsl4, Adcy1, Adcy6, Adcy9, Add3, Adh7, Adipor2, Adora2b, Adpgk, Adrb3, Adrm1, Agpat1, Ahnak, Ahsa1, Ak1, Akap10, Akap4, Akap5, Akna, Akr1b10,
Aldh18a1, Aldh8a1, Alg3, Alg6, Alk, Alkbh2, Amacr, Ambp, Amotl2, Anapc4, Angpt1, Ank1, Ankrd11, Ankrd26, Ankrd39, Ankrd9, Anks4b, Ano8, Anxa2, Dao, Aoc3, Apba2, Apbb2, Hap1, Apoa4,
Apoc1, Apol6, Appl2, Aqp7, Arf6, Por, Arglu1, Arhgap11a, Arhgap15, Arhgef10l, Arhgef2, Arhgef7, Arid1b, Arid2, Arid5b, Arih1, Arih2, Arl4a, Arl6ip4, Arl6ip5, Armc2, Armc5, Armc8, Arpc3, Arrb1,
Arrdc2, Arrdc3, Arsa, Arsi, Dok1, Art5, Asah1, Asb1, Asb6, Ascl4, Ash2l, Asphd1, Asxl1, Atf3, Atf4, Atf6, Atf6b, Atn1, Atoh1, Atp13a3, Atp2b4, Atp6v0a2, Atp6v0a4, Atp6v1f, Atp9b,
Atrnl1, Atxn7l2, Auts2, B3galt5, B3gat2, B3gnt4, B4galt2, Bahcc1, Baiap2l1, Barhl1, Baz1b, Bbc3, Bbs2, Bcat1, Bcl7a, Bcl9l, Bcr, Bcs1l, Bdp1, Bend3, Bend6, Birc3, Bmf, Bmpr1a, Bola1,
Bri3bp, Bsdc1, Btbd3, Bzw1, Bzw2, C1ql1, C1ql2, C1qtnf3, C1qtnf7, Cab39l, Cacna1a, Hpca, Cacna1s, Cacna2d1, Cacng1, Cacng5, Cacng8, Cacybp, Cadm1, Cadm3, Calcb, Cald1, Calm3, Caln1, Calu, Caly,
Camk2d, Camsap1, Camta2, Capn13, Card10, Carm1, Cast, Cbfa2t2, Cbfa2t3, Cbfb, Cbll1, Cbln2, Cbs, Cbx8, Cc2d1b, Ccar1, Ccdc107, Ccdc122, Ccdc126, Ccdc134, Ccdc54, Ccdc6, Ccdc62, Ccdc69, Ccdc85c,
Ccnd1, Ccng1, Ccnl2, Cd151, Cd163, Cd164, Cd180, Cd5, Cd81, Cdc14a, Cdc42se1, Cdc50a, Cdc5l, Cdca4, Cdca7, Cdh2, Cdh22, Cdh26, Cdh6, Cdh7, Cdh8, Cdk1, Cdk17, Cdk3, Cdk5rap2,
Cdk6, Cdkn1c, Cdkn2aip, Cdr2, Cdt1, Cdyl, Ceacam1, Cebpb, Celsr1, Cenpb, Cep164, Cfap184, Cfdp1, Cggbp1, Chchd1, Chd3, Chd7, Chd9, Chgb, Chmp2b, Chpt1, Chrm1, Chrna6, Chst11, Chst15,
Cited2, Ckap4, Cks2, Clcnkb, Cldn23, Cldn3, Clec16a, Clec18a, Cln6, Clpb, Clu, Clybl, Cnbp, Cnga3, Cnn3, Cntnap2, Cntnap4, Coasy, Col12a1, Col16a1, Col1a1, Col2a1, Col4a6, Col6a1, Commd3,
Cox18, Cox19, Coxfa4, Cpeb4, Cplx1, Cplx3, Cps1, Crabp2, Crb1, Crb2, Creb3, Crhr1, Crip2, Cripto, Crispld2, Crtc2, Cs, Csde1, Csf1, Csf1r, Csf2ra, Csnk1a1, Csrnp1, Cstb, Cstf2,
Ctbp1, Ctdp1, Ctdsp2, Ctdspl, Cth, Ctnna1, Ctnnd2, Cttn, Cttnbp2, Cttnbp2nl, Ctu1, Cul3, Cul7, Cuta, Cxcl10, Cxcl13, Cxcr4, Cyb5b, Cyc1, Cyfip1, Cyp1a1, Cyp20a1, Cyp39a1, Cyp4b1, Cyth1,
Cyth2, Dab2, Dach1, Dad1, Daxx, Dazap2, Dbx1, Dcaf8, Dcakd, Dchs1, Dcun1d3, Ddit4, Ddost, Ddr1, Ddt, Ddx18, Ddx52, Degs1, Dgcr2, Dgkg, Dhcr24, Dhrs13, Dhrs4, Dhx35, Dio2,
Diras1, Dkk1, Dleu7, Dlg4, Dll1, Dlx2, Dlx4, Dmrt1, Dna2, Dnajb14, Dnajb4, Dnajc16, Dnajc3, Dnali1, Dnmt3a, Dntt, Doc2a, Doc2b, Dohh, Dok4, Dolk, Dpf2, Dpysl4, Drd5, Dsg3,
Dsp, Dstyk, Dtx4, Dtymk, Dusp15, Dusp2, Dusp4, Dusp5, Dvl3, Dynll1, Dynll2, Dyrk1a, Dzip1l, E2f3, E2f8, Eapp, Ebag9, Ebpl, Eda2r, Edc4, Edem2, Edn1, Edn2, Efhb, Efnb3,
Egfr, Egln2, Eif2b2, Eif3b, Eif4e3, Eif4h, Eif5, Eif6, Elf5, Elmo1, Elovl7, Emid1, Emilin2, Emp1, Endou, Eno3, Enpp5, Eomes, Hlf, Epc1, Epha10, Epha8, Ephx1, Erich1, Erp29,
Esr2, Esrp2, Esrra, Etfa, Etnk2, Etv1, Etv6, Evx1, Exog, Ext2, F10, F11r, F2r, Fabp7, Fads2, Fam107b, Fam135a, Fam149a, Fam151a, Fam20c, Fam3b, Fam53c, Fanca, Fanci, Farp1,
Fbxl19, Fbxl2, Fbxl7, Fbxo11, Fbxo16, Fbxo45, Fbxo5, Fbxw4, Fbxw8, Fcgrt, Fem1b, Fermt2, Fgf10, Fgf3, Fgfr3, Fhod3, Fkbp14, Fkbp6, Fkrp, Flad1, Flna, Flrt1, Fmn2, Fmnl2, Fn3k,
Fnbp4, Fndc3b, Fntb, Folr1, Foxa1, Foxa2, Foxc1, Foxd1, Foxe1, Foxl1, Foxred1, Fras1, Frem3, Frmd4a, Fsip1, Fstl4, Fth1, Fus, Fxr2, Rufy3, Fyttd1, Fzd1, Fzd3, Fzd7, Gabrb3,
Gabrd, Gabrg1, Gadd45b, Gadd45g, Gak, Galnt10, Gapvd1, Gast, Gata2, Gata4, Gatm, Gbp5, Gbp6, Gcnt4, Get4, Gfpt1, Ggnbp2, Ghr, Gins3, Gipc2, Git1, Gjb3, Gjb5, Gle1, Gli2,
Glo1, Glra2, Glrx, Glrx5, Gls, Gls2, Glyat, Glyctk, Gmppa, Gmppb, Gmps, Gnaq, Gnat1, Gnpda1, Gorasp2, Gp1ba, Gp1bb, Gpaa1, Gpc3, Gpc6, Gphn, Gpr155, Gpr179, Gpr180, Gpr21, Gpr45,
Gpr84, Gramd4, Grb10, Greb1, Greb1l, Grhl2, Grhl3, Grik3, Grin3a, Grm3, Grm4, Grm6, Grn, Gsc2, Gsg1, Gspt2, Gstp1, Gsx2, Gtf2a1l, Gtf2f2, Gtf2i, Gtf3c6, Gtpbp6, Gucy2d, Gulp1,
Habp4, Hadh, Haghl, Hand1, Hapln3, Haus4, Haus6, Havcr2, Hbp1, Hbq1a, Hcfc1, Hcn2, Hdac5, Hdac7, Hdhd3, Hebp2, Hecw2, Herc3, Hes3, Hes6, Hexa, Hic1, Hic2, Hif1an, Hivep1,
Hivep2, Hmg20b, Hmga1, Hmgb3, Hmgn2, Hmmr, Hnrnpa0, Hnrnpab, Hoxa2, Hoxa7, Hoxb1, Hoxb2, Hoxc13, Hoxc4, Hoxd12, Hoxd9, Hpcal4, Hpgd, Hs1bp3, Hs3st2, Hs3st5, Hscb, Hsd3b7, Hsf2bp, Hsf4,
Hspa2, Hspa4l, Hspg2, Htr2a, Huwe1, Hydin, Hyi, Ica1l, Id1, Id2, Idh1, Idh2, Idua, Ier2, Ier3, Ier5, Ifngr2, Igf2bp1, Igfl3, Igsf21, Ikzf5, Il15, Il1a, Il1rapl1, Il20ra,
Il23a, Il2ra, Ildr1, Ing3, Inhbc, Inmt, Rif1, Invs, Ip6k1, Ipcef1, Ipo5, Iqcf5, Iqgap3, Iqsec3, Ireb2, Irf2bp1, Irf2bp2, Irx3, Isl1, Islr2, Isyna1, Itch, Itga4, Itih5, Jag1,
Jarid2, Junb, Jund, Kat2a, Kazald1, Kbtbd12, Kbtbd4, Kcnab2, Kcnab3, Kcnh8, Kcnj4, Kcnj6, Kcnq1, Kctd3, Kctd9, Kdelr2, Kdg4, Kdm2b, Kdm4b, Kdm6b, Keap1, Khk, Kif12, Kif13b, Kif18a,
Kif22, Kit, Klc3, Klf10, Klf13, Klf4, Klf6, Klhdc7b, Klhl1, Klhl12, Klhl15, Klhl25, Klhl38, Klk12, Klk15, Klk5, Kpna7, Krt86, L3mbtl3, L3mbtl4, Lad1, Lama1, Laptm4a, Larp1b, Lbx2,
Lca5, Lca5l, Lcmt1, Lct, Ldb1, Ldlrad3, Ldlrap1, Lemd1, Lemd2, Leng9, Leprotl1, Lfng, Lgals3, Lhx9, Lifr, Limch1, Lime1, Limk2, Lims2, Llgl1, Lman1, Lmcd1, Lmo1, Lmtk3, Lonp2,
Lonrf1, Lonrf2, Lpar1, Lpar6, Lpcat3, Lpl, Lrch1, Lrch4, Lrfn1, Lrpprc, Lrrc1, Lrrc10b, Lrrc3b, Lrrc41, Lrrc49, Lrrc4b, Lrrc4c, Lrrfip2, Lrrn2, Lrrn3, Lrrtm1, Lrtm1, Lrtm2, Lsamp, Lsm14a,
Ltb, Ltbp4, Ltv1, Lypd2, Lysmd3, Lzts2, Magi1, Magoh, Mamdc2, Maml1, Man1a2, Man2a1, Mansc1, Map2k2, Map4k3, Mapk9, Mapt, Marcksl1, Mark1, Mark2, Mast3, Mast4, Mastl, Mb, Mbd3,
Mbd6, Mblac1, Mcl1, Mcm3, Mcm6, Mcoln1, Mdh2, Mdk, Med17, Meox1, Metap2, Mgll, Mical1, Midn, Mif, Mis12, Mknk1, Mkrn1, Mllt10, Mllt11, Mmd, Mmp8, Mmp9, Mnt, Mnx1,
Mgat1, Morf4l1, Mpz, Mpzl1, Mrc2, Mro, Mrpl12, Mrpl17, Mrpl32, Mrpl34, Mrps14, Mrps15, Mrps18a, Msh4, Msh5, Msh6, Mst1r, Mtap, Psap, Mtdh, Mthfd2l, Mtpap, Mtrf1, Muc5ac, Mul1,
Mx1, Mxra8, Mybphl, Myo1a, Myocd, Mypop, Mysm1, Mzf1, N4bp2l2, Naf1, Nags, Nap1l4, Nat14, Nbea, Ncan, Nck2, Ndst1, Ndufa10, Ndufa12, Ndufa6, Ndufaf3, Ndufb4, Ndufb8, Ndufs1, Ndufs8,
Necab3, Negr1, Nell1, Nell2, Nes, Neu3, Nf2, Nfam1, Nfe2l1, Nfil3, Nfkbiz, Nfx1, Nherf1, Nhlrc2, Nin, Nipa1, Nipbl, Nkpd1, Nkx2-2, Nkx2-3, Nlrp3, Nme5, Nmt1, Nom1, Notum,
Nox3, Nphs2, Npm3, Nptxr, Npy2r, Nr2c2ap, Nr6a1, Nrarp, Nras, Hrg, Nrgn, Nrn1, Nsd1, Nsg2, Nsun4, Nt5m, Ntf3, Ntm, Ntn3, Ntng1, Nudt6, Nup107, Nup214, Nup54, Nxn,
Oaf, Oaz1, Obsl1, Odf2, Ogdh, Ogfod2, Oit3, Opcml, Opn5, Ormdl3, Osbpl10, Osbpl1a, Osbpl2, Osm, Ostc, Ostn, Otud3, Otx1, Ovca2, P2rx1, P2rx5, Pabpc1, Pacrgl, Paf1, Pafah1b1,
Pafah1b2, Palld, Palmd, Pank2, Pank3, Pank4, Pappa2, Pard3b, Pard6b, Parp1, Parva, Parvb, Patz1, Pax2, Pax3, Pax6, Pbrm1, Pcbp4, Pcdh8, Pcdha11, Pcdha3, Pcdhga2, Pcdhgb6, Pcgf2, Pcsk6,
Pcsk9, Pde4c, Pde4dip, Pde8b, Pdgfb, Pdgfra, Pdha2, Pdhb, Pdik1l, Pdlim3, Pdlim7, Pdp1, Peli1, Peli2, Peli3, Penk, Per1, Perp, Pex11a, Pex5l, Pfas, Pgap2, Pgbd5, Pgk1, Pgm2,
Phf20, Phf23, Phkg2, Phlda2, Phpt1, Pias4, Pick1, Pigc, Pigm, Pigr, Pigt, Pigyl, Pik3c2a, Pik3r3, Pin1, Pin4, Pink1, Pipox, Pitpnc1, Pitpnm1, Pitx1, Piwil1, Pja2, Pkmyt1, Pkp1,
Pla2g1b, Pla2g4b, Plcb1, Plcg2, Plekhj1, Plk2, Plk3, Plod2, Plod3, Plvap, Pmf1, Pnck, Pnkd, Pofut4, Pola2, Pold3, Polg, Polr3b, Polr3h, Pomt2, Pou3f4, Ppargc1a, Ppfia2, Ppie, Ppil3,
Ppil4, Ppm1h, Ppm1j, Ppm1k, Ppp1r15a, Ppp1r15b, Ppp1r16b, Ppp1r9b, Ppp2r2c, Prdm13, Prdm15, Prdm2, Prdx2, Preb, Prickle1, Prkab2, Prkca, Prkd1, Prkd2, Prodh, Prox1, Prpf40b, Prpf6, Prpsap1, Prrg4,
Prss22, Prss38, Prtn3, Psmb5, Psmd5, Psmd7, Psme1, Psmf1, Psmg4, Pstk, Pstpip2, Ptbp1, Ptcd3, Ptgir, Pth1r, Ptma, Ptp4a2, Ptpn13, Ptpn6, Ptpra, Ptprf, Ptprj, Ptprs, Ptprz1, Pus1,
Pwwp2a, Pxdn, Qpct, R3hcc1, R3hdm2, Rab11fip2, Rab14, Rab2a, Rab34, Rab3c, Rab3il1, Rab6b, Rad51ap1, Radil, Ralb, Ralgapa2, Ralgapb, Ralgps2, Rap1a, Rap2c, Rapgef3, Rarg, Rasa2, Rasl10a, Rassf2,
Rbm15b, Rbm25, Rbm3, Rbm33, Rbm4b, Rbm5, Rbms1, Rbpj, Rc3h1, Dsc1, Rec8, Reep1, Reep2, Reep3, Relt, Rev3l, Rgl1, Rgn, Rgr, Rgs12, Rgs7bp, Rgs9, Rhbdf2, Rhcg, Rhob,
Rhobtb2, Rhobtb3, Rhoq, Rhpn1, Ric3, Rimbp3, Rassf4, Ripk1, Rlim, Rln1, Rmnd1, Rnase1, Rnaseh2b, Rnf122, Rnf126, Rnf145, Rnf149, Rnf169, Rnf170, Rnf215, Rnf220, Rnf222, Rnf25, Rnf40, Rnps1,
Ror2, Rpl13, Rpl18a, Rpl3, Rpl30, Rpl31, Rpl32, Rpl41, Rpp25, Rps16, Rps17, Rps26, Rps6ka3, Rps6kb1, Rps6kb2, Rreb1, Rsbn1, Rsl1d1, Rtkn, Rtn4, Rtn4rl1, Runx1t1, S1pr4, Safb2, Sall4,
Sav1, Scn2b, Scpep1, Scpppq1, Scrt2, Scube1, Scube3, Scx, Scyl2, Sdf2l1, Sdk1, Sdsl, Sec24b, Sel1l3, Sema3c, Sema4c, Sema5b, Sema6a, Senp1, Serpinb8, Serpinb9, Serpinh1, Serpini2, Sesn2, Sez6l,
Sap130, Sf3b4, Sfi1, Sfmbt2, Sftpb, Sgca, Sgk2, Sh3bgrl, Sh3bp2, Shb, Shc1, Shc2, Shisa2, Shkbp1, Shmt1, Siglec1, Siglec15, Sik1, Sik3, Sike1, Sim1, Six2, Six4, Skil, Slbp,
Slc10a1, Slc10a3, Slc10a4, Slc12a7, Slc17a6, Slc18a3, Slc1a1, Slc1a4, Slc20a1, Slc22a17, Slc22a4, Slc24a2, Slc25a11, Slc25a18, Slc25a37, Slc25a4, Slc2a4, Slc30a1, Slc30a3, Slc30a7, Slc35b1, Slc35f1, Slc35h1, Slc36a2, Slc37a2,
Slc38a10, Slc3a1, Slc40a1, Slc44a5, Slc4a7, Slc5a2, Slc6a12, Slc6a19, Slc7a7, Lat2, Slc7a9, Slc9a7, Slitrk1, Slk, Smad9, Smarca1, Smarca2, Smarcad1, Smarcb1, Smarcd3, Smc2, Smchd1, Smoc1, Smox, Smpd3,
Smpd4, Smyd5, Snai1, Snrnp70, Snrpa, Sntn, Snx14, Snx21, Snx30, Snx7, Snx8, Sod1, Sorbs2, Sorcs2, Sorl1, Sort1, Sos1, Sox1, Sox10, Sox13, Sox2, Sp8, Spag5, Spag9, Sparc,
Spata22, Spdye4a, Spen, Spire2, Spon1, Spop, Spred1, Spred2, Spry1, Spry4, Spty2d1, Sra1, Srp68, Srrm4, Ssrp1, Sstr4, Ssu72, St6gal2, St6galnac3, St8sia1, St8sia3, St8sia6, Stard3, Steap4, Stk16,
Stk24, Strn3, Stx1b, Sufu, Sumo2, Sumo3, Susd3, Susd4, Syce1, Syde1, Syngr2, Synrg, Syvn1, Tac1, Tada1, Taf1c, Tanc1, Tbc1d1, Tbc1d14, Tbc1d2b, Tbc1d9, Tbcd, Tbx5, Me1, Tcf15,
Tcf23, Tcf4, Tcf7l1, Tcf7l2, Tcof1, Tcp1, Tead1, Tecpr1, Tecrl, Tekt4, Tex2, Tfdp1, Tff3, Tgfb1, Tgif2, Thap1, Thap3, Thbs1, Thoc1, Thra, Thsd4, Thtpa, Thyn1, Tial1, Tifab,
Tigd4, Timeless, Tinagl1, Tjp2, Tle3, Tlr2, Tlr9, Tlx3, Tm9sf3, Tmbim1, Tmcc2, Tmed4, Tmed9, Tmeff1, Tmeff2, Tmem107, Tmem109, Tmem14c, Tmem161a, Tmem165, Tmem219, Tmem26, Tmem40, Tmem45b, Tmem70,
Tmem72, Tmem87a, Tmem88, Tnc, Tnfaip8l1, Tnip2, Tnrc6b, Tomm40, Top1, Top2b, Tpi1, Tpm2, Tprn, Traf3, Tram1, Trappc4, Trdmt1, Treml4, Trh, Trib2, Trim17, Trim2, Trim26, Trim28, Trim8,
Trip13, Troap, Trpc1, Trpc5, Trpv4, Tsc22d2, Tsg101, Tshb, Tspyl2, Tssk4, Ttbk2, Ttll6, Ttll9, Tubb2a, Tubb3, Tubgcp5, Tusc3, Uap1l1, Ubac1, Ube2e1, Ube2f, Ube2l6, Ube2q2, Ubqln1, Ubr3,
Ugp2, Ulk1, Ulk4, Unc5a, Unk, Usp13, Usp25, Usp33, Usp38, Usp4, Usp47, Utp6, Uvrag, Vapb, Vash2, Vav2, Vbp1, Vim, Vma12, Vmo1, Vpreb3, Vps28, Vps37a, Vps37d, Vps41,
Blm, Vta1, Vwa1, Vwa2, Vwa3a, Wasf3, Wbp2nl, Wdfy1, Wdr17, Wdr27, Wdr36, Wdr37, Wdr47, Wdr55, Wdr70, Wfdc1, Wfikkn1, Wfs1, Wnt6, Xpo4, Xpo7, Xpr1, Rad51, Xrn1, Xrn2,
Xylt2, Yrdc, Ythdc1, Yy1, Zbed4, Zbtb41, Zbtb44, Zbtb45, Zbtb7a, Zbtb8os, Zbtb9, Zc3h10, Zc3h6, Zc3hav1, Zcchc14, Zcchc8, Zcrb1, Zdhhc1, Zdhhc14, Zdhhc21, Zfp2, Zfp30, Zfr, Zfx, Zhx1,
Zic5, Zkscan4, Zmat2, Zmym5, Zmynd8, Zranb1, Zranb2, Zscan12, Zscan18, Zswim5, Zw10, Zyx
